# MYCN (MYCN proto-oncogene, bHLH transcription factor)

Organism: Homo sapiens
Source: ChEA3 tissue library, skin
Content: genes co-expressed with the factor in samples of this tissue

Co-expressed genes (300):
MEX3A, SOX13, OR5BH1P, FXYD6, FAM163B, TCEAL5, PLCH1, RCOR2, FNBP1L, CAMKV, CBX2, SALL2, SEPTIN3, NKAIN1, MARCHF11, PDZD4, PSIP1, NASP, GLI2, PLEKHG4B, ADD2, SEPHS1, KIF5C, MPPED1, TUBB2B,
GS1-69O6.1, VRTN, KCNG3, SALL4, CENPVL1, RP11-141O19.1, SMARCC1, LIN28B, TRIM71, SYT6, USP44, GAL3ST3, NUDT10, ZIC3, KIF1A, ACVR2B, TAFA4, LRRN1, CECR2, IGF2BP1, ZNF423, LIN28A, PHF21B, PHC1, GALNT17,
PROM1, FGFBP3, UNC5D, RIMS4, CRIPTO, FAT3, ZDHHC22, CNTNAP2, GABRB3, INHBB, FAM131B, CALB1, ARID3B, GAGE12E, ZSCAN10, SNRPN, HPCAL4, TMEM132B, PODXL, KCNQ2, KLHL23, MAGEL2, NMRK2, TUNAR, CRABP1,
SLC8A3, PHC1P1, PCNT, PROKR1, CNMD, ZIC2, YBX2, ENTREP2, SLC7A3, CRMP1, KIRREL2, RP1-302G2.5, ZDHHC19, CACNG5, BEND4, SINHCAF, ALPL, JPH3, GRID2, TRIM24, KLHDC7A, IL17RD, PDE9A, CRIP3, DNMT3B,
OTX2, ZFP42, NIPSNAP1, CRYGEP, ZIC5, VASH2, TET1, TERF1, NR6A1, GPC4, L1TD1, TMEM178B, JARID2, NLGN3, CCDC92B, JPH4, GLDC, UNC13A, COL26A1, BNIP3P9, SYT1, CLDN6, N4BP3, SCN4A, CHST4,
NLGN4X, LRIG1, C13orf42, FZD5, LRRC3B, LAPTM4B, CUX2, ADCYAP1R1, FGFR4, KIF26A, KDM1A, SULT4A1, LRFN2, KLKB1, TMEM179, MSH2, PURG, AASS, HRH3, TOMM22P6, APELA, STRBP, GDF3, CACNG7, WSCD1,
LHFPL4, PLPPR3, KDR, CD200, CCDC177, MSX2P1, PALM3, HLA-DPB2, LL0XNC01-16G2.1, OGDHL, SLC29A1, GABRA5, ANOS1, NINL, DPPA4, RP11-554D14.2, SLC2A3, NELL2, IGLON5, TMEFF1, LINGO1, PRR36, GRIK3, MMP12, GPC2,
MFSD6L, PIPOX, C16orf96, RBPMS2, PRDM14, SYT3, PABPC1L2B, NLN, SMPDL3B, UCMA, MSANTD3-TMEFF1, TEAD2, SYT4, FIGNL2, RASL11B, LARP7, FREM2, CELSR3, ADAMTS20, BMP5, NNAT, ADGRL2, PRM1, RP11-123G9.1, PDYN,
ADGRL1, CENPV, POLR3G, LRRTM4, BCL9, ADCY5, C19orf84, SCAMP5, ITLN2, DPEP3, IGFBPL1, CACNA2D2, NXPH2, RAB17, DGKK, NXPH1, RP5-1155K23.4, SHD, CHST8, CD24, UGP2, DPYSL3, GRIK5, NRXN2, CBS,
SEMA6A, PRSS44P, FRAS1, ZNF532, SFRP5, IGSF21, EPHA1, SMO, LY6L, JADE1, ANKRD24, ZMYM3, UGT3A2, TBX22, TACR3, HIC2, CBX1, PCDH11X, PRKCG, IGF2BP3, TSPAN33, EHMT2, TRAPPC13P1, ATP1A2, TMEM121B,
PLA2G3, MYCLP1, CTD-2561J22.2, BRSK2, RP11-240B13.2, SOX2, EPHA7, B3GNT7, SYT2, VWDE, SLC16A1, PODXL2, SCG3, ARVCF, AKAP1, KCNK5, FBN3, FOXO6, GPR19, HTR1A, FAM169A, TOX3, HES3, IGFBP2, IGSF1,
PPM1E, TMEM151B, PRSS46P, LPCAT1, PROKR2, WNK3, ADCY2, NUP210, ENHO, EFNA2, TCF3, GH2, HCN4, AIF1L, MSI1, HDAC2, ABCB10P1, MCRIP2P1, RAB3C, IGDCC3, LIG3, RND2, PVALB, CGNL1, FIMP1
